Organism: Mus musculus
Source: miEAA, miRTarBase mature

microRNAs (9):
mmu-miR-1188-5p, mmu-miR-190a-5p, mmu-miR-19b-3p, mmu-miR-301b-3p, mmu-miR-3102-5p, mmu-miR-466d-5p, mmu-miR-466i-5p, mmu-miR-466k, mmu-miR-466l-5p

microRNA set: Reps2
